GO term: macrophage fusion
Species: Sus scrofa
Database: Gene Ontology annotations
Description: The binding and fusion of a macrophage to one or more other cells to form a multinucleated cell.
Identifier: GO:0034238
Parent terms: is a syncytium formation by cell-cell fusion
Aspect: biological process
Evidence codes: IEA electronic annotation

Genes annotated directly (1):
- CD81 (CD81 molecule): involved in, IEA
